# autosomal recessive nonsyndromic deafness 123

Organism: Homo sapiens
Source: Rat Genome Database disease ontology annotations
Evidence codes: IAGP association of genotype and phenotype

An autosomal recessive nonsyndromic deafness characterized by bilateral severe to profound hearing impairment with onset as early as the first decade of life that has material basis in homozygous mutation in the STX4 gene on chromosome 16p11.

Genes annotated directly (1):
- STX4 (syntaxin 4): IAGP from OMIM

Identifier: DOID:0070670
Synonyms: DFNB123
Parent terms: is a autosomal recessive nonsyndromic deafness
